# colorectal cancer pathway

Organism: Rattus norvegicus
Source: Rat Genome Database Pathway Ontology annotations
Evidence codes: IEA electronic annotation; ISO sequence orthology; TAS traceable author statement

Colorectal cancer are malignant tumors of the colon and rectum. Both risk factors usually relating to life style such as physical exercise or use of tobacco and genetics contribute to the development of the condition. Mutations in the components of canonical Wnt and Smad-dependent TGF-beta signaling and of DNA mismatch repair pathways  have been associated with the pathogenesis of colorectal cancer pathway.

Genes annotated directly (18):
- Smad2 (SMAD family member 2): IEA from KEGG; ISO PMID:17613544; ISO PMID:18662538
- Smad3 (SMAD family member 3): IEA from KEGG; ISO PMID:17613544
- Mlh1 (mutL homolog 1): IEA from KEGG; ISO PMID:11900875
- Smad4 (SMAD family member 4): IEA from KEGG; ISO PMID:17613544; ISO PMID:18662538
- Axin2 (axin 2): IEA from KEGG; ISO PMID:18432252
- Tgfbr1 (transforming growth factor, beta receptor 1): IEA from KEGG; ISO PMID:17613544
- Braf (B-Raf proto-oncogene, serine/threonine kinase): IEA from KEGG; ISO PMID:18098337
- Ctnnb1 (catenin beta 1): IEA from KEGG; ISO PMID:18432252
- Msh2 (mutS homolog 2): IEA from KEGG; ISO PMID:11900875
- Kras (KRAS proto-oncogene, GTPase): TAS PMID:16112461; IEA from KEGG
- Tgfbr2 (transforming growth factor, beta receptor 2): IEA from KEGG; ISO PMID:17613544; ISO PMID:18662538
- Axin1 (axin 1): IEA from KEGG; ISO PMID:18432252
- Apc (APC regulator of WNT signaling pathway): IEA from KEGG; ISO PMID:18432252
- Msh6 (mutS homolog 6): ISO PMID:11900875
- Pms2 (PMS1 homolog 2, mismatch repair system component): ISO PMID:11900875
- Smad7 (SMAD family member 7): ISO PMID:18662538
- Pms1 (PMS1 homolog 1, mismatch repair system component): ISO PMID:11900875
- Tgfb1 (transforming growth factor, beta 1): IEA from KEGG; ISO PMID:17613544

Genes annotated directly: IEA from KEGG (46):
Akt1 Akt2 Akt3 Apc2 Appl1 Bad Bax Bcl2 Birc5 Casp3 Casp9 Ccnd1 Cycs Cyct Dcc Fos Gsk3b Jun Lef1 Map2k1 Mapk1 Mapk10 Mapk3 Mapk8 Mapk9
Msh3 Myc Pik3ca Pik3cb Pik3cd Pik3r1 Pik3r2 Pik3r3 Pik3r5 Rac1 Rac2 Raf1 Ralgds Rhoa Rhoal1 Tcf3 Tcf7 Tcf7l2 Tgfb2 Tgfb3 Tp53

Identifier: PW:0000612
Parent terms: is a gastrointestinal cancer pathway
